Organism: Rattus norvegicus
Source: Alliance of Genome Resources disease annotations
Evidence codes: IEA electronic annotation

Associated genes (2):
- Kcnab2 (potassium voltage-gated channel subfamily A regulatory beta subunit 2): implicated via orthology, IEA based on Kcnab2 (Mmu)
- Casz1 (castor zinc finger 1): implicated via orthology, IEA based on Casz1 (Mmu)

Disease: chromosome 1p36 deletion syndrome
A chromosomal deletion syndrome that has material basis in by deletion of the chromosome 1p36 region and is characterized by severe intellectual disability, a small head, deep-set eyes with straight eyebrows, midface hypoplasia, a broad, flat nose, a pointed chin and low-set ears.
Identifier: DOID:0060410
Synonyms: 1p36.33 deletion; 1p36 deletion syndrome; chromosome 1, 1p36 deletion syndrome; chromosome 1p36 deletion syndrome, distal; deletion 1p36; monosomy 1p36
Parent terms: is a chromosomal deletion syndrome
